Relations of Homo sapiens HNRNPM in MSigDB transcription factor motif sets, through Pathway Commons

HNRNPM has its expression controlled by LEF1; MYC.